Organism: Homo sapiens
Source: Harmonizome dataset TISSUES Text-mining Tissue Protein Expression Evidence Scores
Set type: tissue
Association: protein-tissue associations from automated text-mining of biomedical literature
Measurement: association by text-mining

Genes (376):
ACHE, INS, BCHE, DMD, CS, FGFRL1, DNAH8, GAA, RYR3, FBXO32, XYLT1, PFKM, MYOD1, UTRN, ALB, DAG1, MYH6, MYH4, DMRTA1, PYGL, PYGB, SOD2, LPL, PAX3, PYGM,
RYR1, MYOG, MYBPC1, FTL, FTH1, IGHMBP2, MYL1, CHRNA4, CACNA1S, PLVAP, ATP2A1, ZFPM2, IGF1, MUSK, HADH, HADHA, PIGP, MYL6B, LCN6, PGPEP1L, CCDC102B, MGAM, F2, GDAP1, PLA2G1B,
MYF5, GLRA2, SGCA, FAM151B, MIS18A, TTN, SLC25A44, MSTN, MYL3, GOLGA7, LRTM1, QDPR, SLIT3, AFP, HEPHL1, YIPF1, CAT, DYNLT2, GPX1, ZFPM1, SMUG1, PGRMC1, FOXO1, GPX5, GPX4,
NR2F2, MB, SGCB, PPIH, SGCD, CASP3, NMT1, ATP12A, ATP4A, VCX, VCX2, CASQ1, VCX3B, PNPLA6, ARK2C, VCX3A, CALCA, CST7, SBF2, WT1, GCG, MAEA, TNF, PXMP4, TPM1,
LAMA2, GATA4, HK1, TEF, GJD4, LBX1, MYF6, CASQ2, SGCG, CAST, CKM, DARS2, SALL4, MLX, CHAT, AKT1, RDH11, NOS1, MYH2, FBXO45, MYL2, NOTCH1, GPR176, INSR, ALDOC,
MYH1, ATP2A2, ALDOB, GLB1, DNM2, MEF2A, CCDC110, SSPN, MYL11, TPM2, TDP1, TAT, NOS3, FOXO4, RAPSN, POMC, MLC1, TNNT2, TNNT1, TMX3, PRX, GH1, NPHS1, FGFR2, FAR2,
NIN, EFEMP2, GPD2, MET, MTMR2, TPM3, DYSF, ALDOA, SNX10, TEX15, CALM3, CALM2, CALM1, DCPS, RAB3A, CLIP3, WDFY2, UTP20, PPM1K, ST8SIA2, PIK3C2A, HLX, IDH2, GRHL1, HOXA5,
ABTB1, HLA-DOB, MDH2, NAA10, ARHGEF10, F9, MTM1, HSPA9, MDH1, COX6A2, GPM6B, RBPJ, DSEL, TGFB1, DMPK, XIRP2, CHRNA1, GOT2, UGP2, RPTN, ALPG, ALPL, SLN, ALPP, RARS1,
SERPINF2, XCL2, RPS6KB1, AKR1B1, AMY2A, ZNF484, NUTM1, SYP, MBNL3, LBR, SLC6A19, ARHGAP17, LAX1, XIRP1, CBX1, KIF7, RPIA, SARS1, PNMA2, MAF, SYPL2, CALB2, SLC2A1, CD34, ADGRL4,
NR2F1, FBXO17, ROBO4, PAPOLB, PADI3, TRPV4, TAC1, CAV3, SLFN12, SYN2, KIRREL1, IGSF5, HSPA1A, RIN3, COX6A1, FGF2, JMJD6, PPCS, SPMIP8, PDSS1, IDH3G, HIF3A, LIPC, HSPB7, CRAT,
SERPINB6, MYL4, BAZ2A, PAX8, IDH3A, NEB, HCCAT5, RARA, EIF4EBP1, RAD23A, MTOR, ATP5PO, PRAMEF6, MYCBP2, PRSS30P, PAX7, MYBPH, FOXO3, DST, IDH3B, CDH10, RING1, RPS19, FBXO11, HGF,
KRT7, POU3F1, COL6A1, RAB12, ANO1, SYN3, FBXO44, UCP3, SMN1, MYH7, FREM1, PINX1, SHC2, HOMER3, ZNF135, FGF10, CAMP, SYT1, TERF2, MATN1, HOXC5, CYP26B1, IAPP, KCNIP2, BRD4,
TOX4, NEIL2, NKX2-1, OR10T2, TOP2B, EYA4, ADAMTS20, DCN, EED, FGF22, HOXD8, EPYC, ENO3, GOT1, SLC25A12, RPS6, MBNL2, GAPDH, KNG1, ACE, HSPB8, NCK2, CSAD, NMNAT2, SST,
MYH8, SPTBN4, SMN2, ABCC9, GSK3B, USP14, ALDH1A2, CACNA1A, GNE, TPI1, LIPG, RPAP3, CELF4, TMPO, MATR3, SLC27A1, USP4, VDAC1, RYR2, ANKRD11, NHLH2, NT5E, VEGFC, ANK3, NT5M,
TMX1, PCP4, ANGPTL1, IRS1, KRT20, PLN, RAB3C, HBA2, TAS1R3, NCOA1, ARL2BP, LOX, ARID1B, RIOX2, TPGS2, FBXW2, TNNT3, IL6, PTPRE, CSN1S1, ESR1, PEX10, DES, MLANA, CTSD,
CARD8

Gene set: diaphragm
The thin muscle below the lungs and heart that separates the chest from the abdomen. (BRENDA Tissue and Enzyme Source Ontology, BTO_0000341)
